Organism: Homo sapiens
Source: ChEA3 tissue library, prostate
Content: genes co-expressed with the factor in samples of this tissue

Co-expressed genes (300):
HNRNPDL, ANKRA2, PPWD1, UBE2D3, FCHO2, RCHY1, USO1, EXOC1, IQCB1, LARP1B, RNF13, LAMTOR3, TRAPPC13, ZNF148, TENT2, TRIM23, RWDD4, MIER3, TIFA, DHX29, AP1AR, AASDH, RB1CC1, RPS3A, ARFIP1,
POC5, ATPSCKMT, CUL3, GNPDA2, RMP64, SLU7, SNX4, CASP3, CDK7, NUP54, NCK1, SETD9, DNAJC19, UNC50, FBXO8, WDR5B, UTP15, SMIM15, COPB2, NDUFS4, MRFAP1L1, COQ10B, SRFBP1, FXR1, MOB4,
SHLD3, RAPGEF6, SEC24B, UFSP2, PSMD6, RAB28, RPL34, PIGF, FOXN2, TBK1, DNAJA1, UBE2B, YTHDC1, RAB9A, AK6, ATG5, ZC3H15, SGMS2, RIOX2, ARMC8, AIMP1, AZI2, CDC37L1, SRSF3, U2SURP,
ABCA11P, YTHDC2, MFSD8, PLRG1, OARD1, PNPLA8, MTREX, NOAZFP, OSBPL11, TRAPPC11, HELQ, SLC9C1, CERT1, PPID, PPIL4, RBM27, AGGF1, SELENOK, CEP63, CSNK1G3, ANAPC4, NDUFA5, EIF2A, UBA3, WDSUB1,
IFNGR1, RAB1A, THAP9, DCUN1D1, TRMT11, OSTC, SP3, RASA2, MTIF2, IFIH1, HSPA9, SERINC1, LEAP2, UBXN2B, FAAH2, PDCL3, RPL24, XPA, AFTPH, CCDC110, TDRP, NFXL1, PDCD10, TGS1, CRNKL1,
PRMT9, DHX15, METTL14, ZNF800, RAD17, MAP3K1, CNOT8, SPAST, DCP2, C6orf62, FNIP1, TMEM39A, ETAA1, COPS4, GOLGA7, ZXDB, SLC35B3, NCBP2, WASL, RIOK2, CHMP5, THUMPD2, WDR75, SMAD5, CNBP,
RTP4, SEC24A, SMC5, NXT2, ERCC8, CROT, USP9X, TVP23B, SF3B1, LYSMD3, NAF1, NR1D2, GCSAM, ARL15, EPCAM, ZNF165, FBXO3, TBC1D23, PCNP, CTAGE8, CCNT2, ZNF184, RAB33B, SMARCAD1, TRMT10A,
CLDND1, MATR3, FAM114A2, ELMOD2, BBS7, STAG1, CWC22, USP16, CRIPT, WTAP, DCUN1D4, HPF1, RBPJ, TAPT1, TCERG1, USP38, C5orf15, ZBTB49, CYCS, ETFDH, MTX3, HBP1, THUMPD3, TLR1, BBS12,
ZNG1E, ASNSD1, HAT1, CDC50A, ZFAND1, CUL1, NT5C3A, HEXB, CCNC, SF3B6, CEP44, MCEE, RPL9P8, RYK, SLAIN2, CHMP2B, TOP2B, MPZL3, JMY, NIFK, PDCL3P4, MARCHF7, HSF2, SNRNP27, REEP5,
EIF1B, IBTK, XRCC4, SSB, ZCCHC7, CFAP96, RIMOC1, FASTKD2, ENOPH1, MPHOSPH10, PRRC1, TTC33, TM2D2, MED23, POGLUT1, STAM2, CEP70, NUP50, TTC32, CLINT1, ZNF12, ZNF146, LMBRD1, DYNLT3, ZNF654,
TXLNG, ZNF92, ASTE1, KGD4, TSLIG2, ACP1, PRPF39, SMIM20, ATF2, SAMTOR, TEC, EMC2, PYURF, ACAP2, RPS27A, FRS2, DYNC1LI1, MOCS2, PGGT1B, SNX2, KLHL23, TMED7, RABL3, UBA5, TMEM167A,
C9orf72, FRG1, MKRN1, USPL1, CD2AP, PUM2, ABHD17B, ZUP1, HSD17B4, CDC40, TRMO, TRMT10C, USP37, SACM1L, TANK, PPP4R3B, MGST2, GTF3C3, SLC25A46, SS18L2, BTF3, DIMT1, ERP44, HSD17B11, CDKN2AIP

Transcription factor: GPBP1 (GC-rich promoter binding protein 1)
